Organism: Macaca mulatta
Source: Gene Ontology annotations
Aspect: biological process
Evidence codes: IBA biological aspect of ancestor; IEA electronic annotation

Genes annotated directly (2):
- F6ZRF7: involved in, IBA
- TTC39B (tetratricopeptide repeat domain 39B): involved in, IBA; IEA

Genes annotated directly: involved in, IEA (9):
- ABCG1 (ATP binding cassette subfamily G member 1)
- ACADVL (acyl-CoA dehydrogenase very long chain)
- APOE (apolipoprotein E)
- ARV1 (ARV1 homolog, fatty acid homeostasis modulator)
- DGKQ (diacylglycerol kinase theta)
- EPHX2 (epoxide hydrolase 2)
- FMO5 (flavin containing dimethylaniline monoxygenase 5)
- GNB3 (G protein subunit beta 3)
- LDLR (low density lipoprotein receptor)

Further genes annotated to more specific terms (21):
ABCG4, APOA1, AQP8, CH25H, ERLIN1, ERLIN2, FGF1, GNAI1, GPR146, INSIG1, LOC699486, LPCAT3, MAPK1, MARCHF6, PAQR3, PLPBP, PRKACA, SCAP, SREBF1, SREBF2, STARD4

GO term: regulation of cholesterol metabolic process
Any process that modulates the rate, frequency, or extent of cholesterol metabolism, the chemical reactions and pathways involving cholesterol, cholest-5-en-3 beta-ol, the principal sterol of vertebrates and the precursor of many steroids, including bile acids and steroid hormones.
Identifier: GO:0090181
Parent terms: is a regulation of steroid metabolic process; is a regulation of small molecule metabolic process
Regulates: regulates cholesterol metabolic process
Child terms with annotated genes: regulation of cholesterol biosynthetic process (19); positive regulation of cholesterol metabolic process (14); negative regulation of cholesterol metabolic process (7)
